Organism: Mus musculus
Source: miEAA, GO Annotations indirect mature

microRNAs (2):
- mmu-miR-541-5p
- mmu-miR-15a-5p

microRNA set: regulation of nucleus organization (GO:1903353)
